Organism: Mus musculus
Source: Mouse Genome Informatics, Mammalian Phenotype annotations of single-gene genotypes
Further genes annotated only to more specific terms: 387

Genes whose perturbation gives this phenotype (142):
- Fbxo4 (F-box protein 4): Fbxo4<tm1.1Jadi>/Fbxo4<+> PMID:21911473; Fbxo4<tm1.1Jadi>/Fbxo4<tm1.1Jadi> PMID:21911473
- Msh6 (mutS homolog 6): Msh6<tm1Rak>/Msh6<tm1Rak> PMID:9390556; Msh6<tm1Wed>/Msh6<tm1Wed> PMID:15324697
- Fen1 (flap structure specific endonuclease 1): Fen1<tm2.1Bhsh>/Fen1<tm2.1Bhsh> PMID:24608430
- Tsc1 (TSC complex subunit 1): Tsc1<tm1Hin>/Tsc1<+> PMID:11438694
- Ranbp2 (RAN binding protein 2): Ranbp2<tm1Jvd>/Ranbp2<tm1.1Jvd> PMID:18394993; Ranbp2<tm1Jvd>/Ranbp2<tm1Jvd> PMID:18394993
- Dgkd (diacylglycerol kinase, delta): Dgkd<Gt(RRT600)Byg>/Dgkd<Gt(RRT600)Byg> PMID:17357084
- Trim62 (tripartite motif-containing 62): Trim62<tm1Akil>/Trim62<tm1Akil> PMID:23838884; Trim62<tm1Akil>/Trim62<+> PMID:23838884
- Blm (Bloom syndrome, RecQ like helicase): Blm<tm1Ches>/Blm<tm3Brd> PMID:14642567; Blm<tm3Brd>/Blm<tm3Brd> PMID:11101838
- Mad1l1 (MAD1 mitotic arrest deficient 1-like 1): Mad1l1<tm1.1Ktj>/Mad1l1<+> PMID:17210695
- Tsc2 (TSC complex subunit 2): Tsc2<tm1Djk>/Tsc2<+> PMID:10491404
- Lpo (lactoperoxidase): Lpo<em1Zlu>/Lpo<em1Zlu> PMID:34127712
- Aurka (aurora kinase A): Aurka<Gt(XQ0149)Wtsi>/Aurka<+> PMID:18801727
- Dmtf1 (cyclin D binding myb like transcription factor 1): Dmtf1<tm1Cjs>/Dmtf1<tm1Cjs> PMID:10898794; Dmtf1<tm1Cjs>/Dmtf1<+> PMID:10898794
- Prdx1 (peroxiredoxin 1): Prdx1<tm1Rave>/Prdx1<tm1Rave> PMID:12891360
- Trim37 (tripartite motif-containing 37): Trim37<Gt(RRO307)Byg>/Trim37<Gt(RRO307)Byg> PMID:27044324
- Dkc1 (dyskeratosis congenita 1, dyskerin): Dkc1<tm1Ppp>/Dkc1<+> PMID:12522253
- Tnk1 (tyrosine kinase, non-receptor, 1): Tnk1<tm1Sksuf>/Tnk1<tm1Sksuf> PMID:18974114; Tnk1<tm1Sksuf>/Tnk1<+> PMID:18974114
- Dph1 (diphthamide biosynthesis 1): Dph1<tm1Bhr>/Dph1<+> PMID:14744934; Dph1<tm2Bhr>/Dph1<+> PMID:14744934
- Prdm2 (PR domain containing 2, with ZNF domain): Prdm2<tm1Shg>/Prdm2<tm1Shg> PMID:11544182; Prdm2<tm1Shg>/Prdm2<+> PMID:11544182
- Pla2r1 (phospholipase A2 receptor 1): Pla2r1<tm1Itoh>/Pla2r1<tm1Itoh> PMID:33594040
- Smurf2 (SMAD specific E3 ubiquitin protein ligase 2): Smurf2<Gt(RRA098)Byg>/Smurf2<Gt(RRA098)Byg> PMID:22552287; Smurf2<Gt(RRA098)Byg>/Smurf2<+> PMID:22552287
- Mmp7 (matrix metallopeptidase 7): Mmp7<tm1Lmm>/Mmp7<tm1Lmm> PMID:16397239
- Anxa7 (annexin A7): Anxa7<tm1Pll>/Anxa7<+> PMID:14608035
- Gpx7 (glutathione peroxidase 7): Gpx7<tm1Whle>/Gpx7<tm1Whle> PMID:23123197
- Topors (topoisomerase I binding, arginine/serine-rich): Topors<Gt(DTM034)Byg>/Topors<+> PMID:20429939
- Tlr3 (toll-like receptor 3): Tlr3<tm1Flv>/Tlr3<tm1Flv> PMID:20233880
- Pax6 (paired box 6): Pax6<Sey-4H>/Pax6<+> PMID:17660683
- Mcm4 (minichromosome maintenance complex component 4): Mcm4<Sdla>/Mcm4<+> PMID:23133403
- Atm (ataxia telangiectasia mutated): Atm<tm1Mfl>/Atm<tm1Mfl> PMID:11389091; Atm<tm1Mfl>/Atm<+> PMID:12195425
- Stag1 (STAG1 cohesin complex component): Stag1<Gt(P099A04)Wrst>/Stag1<+> PMID:22415365
- Exo1 (exonuclease 1): Exo1<tm1Wed>/Exo1<tm1Wed> PMID:12629043; Exo1<tm2Wed>/Exo1<tm2Wed> PMID:23754438; Exo1<tm3.1Wed>/Exo1<tm3.1Wed> PMID:23754438
- Cxcr3 (C-X-C motif chemokine receptor 3): Cxcr3<tm1Wwh>/Cxcr3<tm1Wwh> PMID:20713880
- Apex1 (apurinic/apyrimidinic endonuclease 1): Apex1<tm1Ecf>/Apex1<+> PMID:11454706
- Smad4 (SMAD family member 4): Smad4<m4Mag>/Smad4<+> PMID:16518688
- Wrn (Werner syndrome RecQ like helicase): Wrn<tm1Led>/Wrn<tm1Led> PMID:9789047; Wrn<tm1Led>/Wrn<tm1Led> PMID:16330174
- Cop1 (COP1, E3 ubiquitin ligase): Cop1<Gt(XR0653)1.1Wtsi>/Cop1<Gt(XR0653)1.1Wtsi> PMID:21403399
- Pcyt1b (phosphate cytidylyltransferase 1, choline, beta isoform): Pcyt1b<tm1Mkar>/Pcyt1b<tm1Mkar> PMID:15143167
- S100a4 (S100 calcium binding protein A4): S100a4<tm1Amba>/S100a4<tm1Amba> PMID:15116098
- Htatip2 (HIV-1 Tat interactive protein 2): Htatip2<tm1Hx>/Htatip2<tm1Hx> PMID:14695192; Htatip2<tm1Hx>/Htatip2<+> PMID:14695192
- Ppard (peroxisome proliferator activator receptor delta): Ppard<tm1Jps>/Ppard<tm1Jps> PMID:15033975
- Glipr1 (GLI pathogenesis related 1): Glipr1<tm1Tt>/Glipr1<+> PMID:18199537; Glipr1<tm1Tt>/Glipr1<tm1Tt> PMID:18199537
- Spart (spartin): Spart<tm1.1Xen>/Spart<tm1.1Xen> PMID:22619377
- Atp2a2 (ATPase, Ca++ transporting, cardiac muscle, slow twitch 2): Atp2a2<tm1Ges>/Atp2a2<+> PMID:11389134
- Col1a1 (collagen, type I, alpha 1): Col1a1<tm11(tetO-Nup88)Jvd>/Col1a1<+> PMID:26731471; Col1a1<tm13(tetO-Nup88)Jvd>/Col1a1<+> PMID:26731471
- Srpx (sushi-repeat-containing protein): Srpx<tm1Hzi>/Srpx<tm1Hzi> PMID:17088259
- Mir146 (microRNA 146): Mir146<tm2.1Bal>/Mir146<tm2.1Bal> PMID:21555486
- Met (met proto-oncogene, receptor tyrosine kinase): Met<tm1Gvw>/Met<+> PMID:15557554; Met<tm2Gvw>/Met<+> PMID:15557554; Met<tm3Gvw>/Met<tm3Gvw> PMID:15557554; 1 more
- Bhlha15 (basic helix-loop-helix family, member a15): Bhlha15<tm2(Kras)Skz>/Bhlha15<+> PMID:16397237
- Ptprj (protein tyrosine phosphatase receptor type J): Ptprj<Scc1-s>/? PMID:1347918; Ptprj<Scc1-s>/? PMID:8577718
- Fas (Fas cell surface death receptor): Fas<lpr>/Fas<lpr> PMID:12787314
- Atad5 (ATPase family, AAA domain containing 5): Atad5<Gt(RRF055)Byg>/Atad5<+> PMID:21901109
- Abraxas2 (BRISC complex subunit): Abraxas2<tm1.2Bwng>/Abraxas2<+> PMID:28860160; Abraxas2<tm1.2Bwng>/Abraxas2<tm1.2Bwng> PMID:28860160
- Men1 (multiple endocrine neoplasia 1): Men1<tm1Rvt>/Men1<+> PMID:19620250
- Lzts1 (leucine zipper, putative tumor suppressor 1): Lzts1<tm1Cro>/Lzts1<+> PMID:17349584; Lzts1<tm1Cro>/Lzts1<tm1Cro> PMID:17349584; Lzts1<tm1Kso>/Lzts1<tm1Kso> PMID:26490870
- Fancm (Fanconi anemia, complementation group M): Fancm<tm1.1Htr>/Fancm<+> PMID:19561169; Fancm<tm1.1Htr>/Fancm<tm1.1Htr> PMID:19561169
- Wwox (WW domain-containing oxidoreductase): Wwox<tm1Ria>/Wwox<+> PMID:17360458
- a (nonagouti): A<vy>/a PMID:17101998
- Rint1 (RAD50 interactor 1): Rint1<tm1Whl>/Rint1<+> PMID:17470549
- Nsmce2 (NSE2/MMS21 homolog, SMC5-SMC6 complex SUMO ligase): Nsmce2<Gt(AA0032)Wtsi>/Nsmce2<+> PMID:26443207
- Ptch1 (patched 1): Ptch1<tm1Mps>/Ptch1<+> PMID:19147535; Ptch1<tm1Mps>/Ptch1<+> PMID:9262482; Ptch1<tm1.1Hahn>/Ptch1<+> PMID:19321799
- Ddb2 (damage specific DNA binding protein 2): Ddb2<tm1Pra>/Ddb2<tm1Pra> PMID:15558025; Ddb2<tm1Pra>/Ddb2<+> PMID:15558025
- Hace1 (HECT domain and ankyrin repeat containing, E3 ubiquitin protein ligase 1): Hace1<tm1Pngr>/Hace1<tm1Pngr> PMID:17694067
- Msh2 (mutS homolog 2): Msh2<tm1Wed>/Msh2<tm1Wed> PMID:14744764; Msh2<tm1Rak>/Msh2<+> PMID:10992298; Msh2<tm1Htr>/Msh2<tm1Htr> PMID:9443401; 1 more
- Cbx7 (chromobox 7): Cbx7<tm1Afus>/Cbx7<tm1Afus> PMID:22214847
- Mcm3 (minichromosome maintenance complex component 3): Mcm3<tm1.1Geno>/Mcm3<+> PMID:26456157; Mcm3<tm1.2Geno>/Mcm3<+> PMID:26456157
- Fzr1 (fizzy and cell division cycle 20 related 1): Fzr1<tm1.1Mama>/Fzr1<+> PMID:18552834
- Kras (Kras proto-oncogene, GTPase): Kras<tm2Tyj>/Kras<+> PMID:11323676; Kras<tm3Tyj>/Kras<+> PMID:11323676; Kras<tm2Tyj>/Kras<+> PMID:17486075
- Brca2 (breast cancer 2, early onset): Brca2<tm1Kamc>/Brca2<tm1Kamc> PMID:11861370
- Stk11 (serine/threonine kinase 11): Stk11<tm1.2Rdp>/Stk11<+> PMID:12226664; Stk11<tm1Mmt>/Stk11<+> PMID:11956081
- Smg1 (SMG1 nonsense mediated mRNA decay associated PI3K related kinase): Smg1<Gt(AG0297)Wtsi>/Smg1<+> PMID:23277562
- Tgfb1 (transforming growth factor, beta 1): Tgfb1<tm1Rif>/Tgfb1<tm1Rif> PMID:19022904
- Hat1 (histone aminotransferase 1): Hat1<tm1.1Mrpa>/Hat1<+> PMID:31290578
- Kitl (kit ligand): Kitl<Sl>/Kitl<+>
- Brca1 (breast cancer 1, early onset): Brca1<tm2Arge>/Brca1<tm2Arge> PMID:11358863; Brca1<tm3Cxd>/Brca1<tm3Cxd> PMID:15485917; Brca1<tm2Rjbr>/Brca1<tm2Rjbr> PMID:22034435; 2 more
- Smarcb1 (SWI/SNF related BAF chromatin remodeling complex subunit B1): Smarcb1<Gt(OST32815)Lex>/Smarcb1<+> PMID:11313485; Smarcb1<tm1Sho>/Smarcb1<+> PMID:11095756; Smarcb1<tm1Gvk>/Smarcb1<+> PMID:16099835
- Mcm9 (minichromosome maintenance 9 homologous recombination repair factor): Mcm9<Gt(AW0655)Wtsi>/Mcm9<Gt(AW0655)Wtsi> PMID:21987787; Mcm9<Gt(XG743)Byg>/Mcm9<Gt(XG743)Byg> PMID:21987787; Mcm9<Gt(AW0655)Wtsi>/Mcm9<Gt(XG743)Byg> PMID:21987787
- Mlh1 (mutL homolog 1): Mlh1<tm1Rak>/Mlh1<tm1Rak> PMID:10096563; Mlh1<tm1Wed>/Mlh1<tm1Wed> PMID:18337503; Mlh1<tm1Mse>/Mlh1<tm1Mse> PMID:9560238; 1 more
- Pold1 (polymerase (DNA directed), delta 1, catalytic subunit): Pold1<tm1Bdp>/Pold1<tm1Bdp> PMID:11385474; Pold1<tm2Loeb>/Pold1<+> PMID:17785453; Pold1<tm1.1Uchi>/Pold1<tm1.1Uchi> PMID:19145245; 1 more
- Lig1 (ligase I, DNA, ATP-dependent): Lig1<tm3Dwm>/Lig1<tm3Dwm> PMID:12124343
- Cdkn2a (cyclin dependent kinase inhibitor 2A): Cdkn2a<tm1Cjs>/Cdkn2a<tm1Cjs> PMID:9393858; Cdkn2a<tm1Rdp>/Cdkn2a<tm1Rdp> PMID:8620534; Cdkn2a<tm1(GFP)Cjs>/Cdkn2a<tm1(GFP)Cjs> PMID:14665695; 5 more
- Pole (polymerase (DNA directed), epsilon): Pole<tm1.1Bdp>/Pole<tm1.1Bdp> PMID:19805137
- Agk (acylglycerol kinase): Agk<tm1.1Smoc>/Agk<tm1.1Smoc> PMID:31204281
- Cep57 (centrosomal protein 57): Cep57<em1Jvd>/Cep57<+> PMID:30035751; Cep57<em2Jvd>/Cep57<+> PMID:30035751
- Plk1 (polo like kinase 1): Plk1<Gt(RRR358)Byg>/Plk1<+> PMID:18794363
- Eaf2 (ELL associated factor 2): Eaf2<tm1Zhow>/Eaf2<tm1Zhow> PMID:17873910; Eaf2<tm1Zhow>/Eaf2<+> PMID:17873910
- Zfp14 (zinc finger protein 14): Zfp14<tm1Xch>/Zfp14<tm1Xch> PMID:36349645; Zfp14<tm1Xch>/Zfp14<+> PMID:36349645
- Plk3 (polo like kinase 3): Plk3<tm1Dai>/Plk3<tm1Dai> PMID:18519666
- Pml (promyelocytic leukemia): Pml<tm1Ppp>/Pml<tm1Ppp> PMID:9488655
- Chfr (checkpoint with forkhead and ring finger domains): Chfr<tm1Jc>/Chfr<tm1Jc> PMID:15793587; Chfr<tm1Jc>/Chfr<+> PMID:15793587
- Tbrg1 (transforming growth factor beta regulated gene 1): Tbrg1<tm1a(KOMP)Wtsi>/Tbrg1<tm1a(KOMP)Wtsi> PMID:25393878
- Bad (BCL2-associated agonist of cell death): Bad<tm1Sjk>/Bad<tm1Sjk> PMID:12876200
- Acadvl (acyl-Coenzyme A dehydrogenase, very long chain): Acadvl<tm1Vje>/Acadvl<tm1Vje> PMID:15025677
- Cdkn1a (cyclin dependent kinase inhibitor 1A): Cdkn1a<tm1Tyj>/Cdkn1a<tm1Tyj> PMID:11507077
- Uimc1 (ubiquitin interaction motif containing 1): Uimc1<Gt(RRN158)Byg>/Uimc1<Gt(RRN158)Byg> PMID:22539352
- Fdxr (ferredoxin reductase): Fdxr<tm1Xch>/Fdxr<+> PMID:28747430
- Usp44 (ubiquitin specific peptidase 44): Usp44<tm1.2Pjgl>/Usp44<tm1.2Pjgl> PMID:23187126
- Ambn (ameloblastin): Ambn<tm1Nid>/Ambn<tm1Nid> PMID:15583034
- Nf1 (neurofibromin 1): Nf1<tm1Tyj>/Nf1<+> PMID:7920653
- Sod2 (superoxide dismutase 2, mitochondrial): Sod2<tm1Cje>/Sod2<+> PMID:14679299
- Blnk (B cell linker): Blnk<tm1Pjln>/Blnk<tm1Pjln> PMID:12436112
- Mmp8 (matrix metallopeptidase 8): Mmp8<tm1Otin>/Mmp8<tm1Otin> PMID:14517555
- Tom1l2 (target of myb1-like 2 (chicken)): Tom1l2<Gt(XG909)Byg>/Tom1l2<Gt(XG909)Byg> PMID:18343975; Tom1l2<Gt(XG909)Byg>/Tom1l2<+> PMID:18343975
- Smarca4 (SWI/SNF related, matrix associated, actin dependent regulator of chromatin, subfamily a, member 4): Smarca4<tm1Mag>/Smarca4<+> PMID:11163203
- Usp24 (ubiquitin specific peptidase 24): Usp24<Gt(XB614)Byg>/Usp24<+> PMID:33355202
- Fhit (fragile histidine triad gene): Fhit<tm1Hbn>/Fhit<tm1Hbn> PMID:11517343; Fhit<tm1Hbn>/Fhit<+> PMID:11517343
- Ndrg2 (N-myc downstream regulated gene 2): Ndrg2<tm1Kmori>/Ndrg2<tm1Kmori> PMID:24569712; Ndrg2<tm1Kmori>/Ndrg2<+> PMID:24569712
- Neil1 (nei endonuclease VIII-like 1 (E. coli)): Neil1<tm1Rsld>/Neil1<tm1Rsld> PMID:16446448
- Rb1 (RB transcriptional corepressor 1): Rb1<tm1.2Gfk>/Rb1<+> PMID:16029419
- Trp53bp2 (transformation related protein 53 binding protein 2): Trp53bp2<tm1Xlu>/Trp53bp2<+> PMID:16702401; Trp53bp2<tm1Cdlo>/Trp53bp2<+> PMID:19251665
- Xpa (xeroderma pigmentosum, complementation group A): Xpa<tm1Tnka>/Xpa<tm1Tnka> PMID:18790090
- Fancf (Fanconi anemia, complementation group F): Fancf<tm1Nki>/Fancf<tm1Nki> PMID:21915857
- Cdc20 (cell division cycle 20): Cdc20<tm1.1Pzg>/Cdc20<+> PMID:19528295
- Mdm2 (MDM2 proto-oncogene): Mdm2<tm3.1Glo>/Mdm2<tm3.1Glo> PMID:20832750; Mdm2<tm2.1Snj>/Mdm2<tm2.1Snj> PMID:22624716
- Abraxas1 (BRCA1 A complex subunit): Abraxas1<tm1.1Bwng>/Abraxas1<tm1.1Bwng> PMID:25066119; Abraxas1<tm1.1Bwng>/Abraxas1<+> PMID:25066119
- Aurkb (aurora kinase B): Aurkb<tm1.2Mama>/Aurkb<+> PMID:21613325
- Rcbtb2 (regulator of chromosome condensation (RCC1) and BTB (POZ) domain containing protein 2): Rcbtb2<tm1.1Xyw>/Rcbtb2<tm1.1Xyw> PMID:26291700; Rcbtb2<tm1.1Xyw>/Rcbtb2<+> PMID:26291700
- Tgfbi (transforming growth factor, beta induced): Tgfbi<tm1Zhao>/Tgfbi<tm1Zhao> PMID:19117985
- Nbn (nibrin): Nbn<tm1Zqw>/Nbn<+> PMID:14612522
- Cul9 (cullin 9): Cul9<tm1.2Yxi>/Cul9<+> PMID:21487039; Cul9<tm1.2Yxi>/Cul9<tm1.2Yxi> PMID:21487039
- Atr (ataxia telangiectasia and Rad3 related): Atr<tm1Bal>/Atr<+> PMID:10691732
- Dclre1a (DNA cross-link repair 1A): Dclre1a<tm1Rleg>/Dclre1a<tm1Rleg> PMID:16260620; Dclre1a<tm1Rleg>/Dclre1a<+> PMID:16260620
- Igh (immunoglobulin heavy chain complex): Igh<tm1(Myc)Janz>/Igh<+> PMID:15735016
- E2f1 (E2F transcription factor 1): E2f1<tm1Njd>/E2f1<tm1Njd> PMID:8653789
- Fdx2 (ferredoxin 2): Fdx2<em1(IMPC)Rbrc>/Fdx2<em1(IMPC)Rbrc> PMID:39732391; Fdx2<em1(IMPC)Rbrc>/Fdx2<+> PMID:39732391
- Brip1 (BRCA1 interacting protein C-terminal helicase 1): Brip1<Gt(RRI409)Byg>/Brip1<Gt(RRI409)Byg> PMID:26637282
- Pten (phosphatase and tensin homolog): Pten<tm1Mak>/Pten<+> PMID:9799734; Pten<tm1Rps>/Pten<+> PMID:9990064; Pten<tm1Mak>/Pten<+> PMID:15492213; 1 more
- Rbm38 (RNA binding motif protein 38): Rbm38<tm1.1Xch>/Rbm38<tm1.1Xch> PMID:25512531
- Klf14 (Kruppel-like transcription factor 14): Klf14<em1Cgw>/Klf14<em1Cgw> PMID:26439168
- Spi1 (Spi-1 proto-oncogene): Spi1<tm1.1Dgt>/Spi1<tm1.1Dgt> PMID:15146183
- Sirt2 (sirtuin 2): Sirt2<tm1.1Cxd>/Sirt2<tm1.1Cxd> PMID:22014574
- Pinx1 (PIN2/TERF1 interacting, telomerase inhibitor 1): Pinx1<tm1.1Kplu>/Pinx1<+> PMID:21436583
- Trp63 (transformation related protein 63): Trp63<tm1Fmc>/Trp63<+> PMID:15837625
- Prkar1a (protein kinase, cAMP dependent regulatory, type I, alpha): Prkar1a<tm1.1Lsk>/Prkar1a<+> PMID:15930266; Prkar1a<tm1Gsm>/Prkar1a<+> PMID:15371594
- Apc (APC, WNT signaling pathway regulator): Apc<tm2Rfo>/Apc<+> PMID:19578404
- Slc33a1 (solute carrier family 33 (acetyl-CoA transporter), member 1): Slc33a1<tm1.1Lpu>/Slc33a1<+> PMID:24828632
- Cdkn2b (cyclin dependent kinase inhibitor 2B): Cdkn2b<tm1Bbd>/Cdkn2b<tm1Bbd> PMID:10880462
- Becn1 (beclin 1, autophagy related): Becn1<tm1Blev>/Becn1<+> PMID:14638851; Becn1<tm1Htz>/Becn1<+> PMID:14657337
- Trp73 (transformation related protein 73): Trp73<tm1Fmc>/Trp73<+> PMID:15837625
- Vm: Vm/Vm<+>
- Trp53 (transformation related protein 53): Trp53<tm1Brd>/Trp53<tm1Brd> PMID:16616333; Trp53<tm1Brd>/Trp53<tm1Brd> PMID:1552940; Trp53<tm1Brd>/Trp53<+> PMID:11780111; 30 more
- Dnmt1 (DNA methyltransferase 1): Dnmt1<tm3Jae>/Dnmt1<tm2Enl> PMID:12702876
- Hmgn1 (high mobility group nucleosomal binding domain 1): Hmgn1<tm1Mbus>/Hmgn1<tm1Mbus> PMID:16061652

Phenotype: increased tumor incidence
greater than the expected number of neoplasms in a specific population in a given time period, usually of a specific type
Identifier: MP:0002020
Synonyms: increased neoplasm incidence; increased tumour incidence; spontaneous tumor
Parent terms: is a abnormal tumor incidence
Child terms with annotated genes: increased incidence of induced tumors (152); increased classified tumor incidence (387); increased organ/body region tumor incidence (403)
